Set: GRB10
Species: Homo sapiens
Database: Harmonizome dataset Pathway Commons Protein-Protein Interactions
Description: growth factor receptor-bound protein 10. The product of this gene belongs to a small family of adapter proteins that are known to interact with a number of receptor tyrosine kinases and signaling molecules. This gene encodes a growth factor receptor-binding protein that interacts with insulin receptors and insulin-like growth-factor receptors. Overexpression of some isoforms of the encoded protein inhibits tyrosine kinase activity and results in growth suppression. This gene is imprinted in a highly isoform- and tissue-specific manner, with expression observed from the paternal allele in the brain, and from the maternal allele in the placental trophoblasts. Alternatively spliced transcript variants encoding different isoforms have been identified. [provided by RefSeq, Oct 2010] (NCBI Entrez Gene Database, 2887)
Link: http://www.ncbi.nlm.nih.gov/gene/2887
Set type: interacting protein
Association: protein-protein associations from low-throughput or high-throughput protein-protein interaction data
Measurement: association by data aggregation

Genes (207):
HSPA5, NUP188, HSPA9, APP, YWHAB, JAK2, XPOT, PRKDC, UBE3B, KITLG, HRNR, ELK1, PSMA4, FLG2, HSPA6, YBX1, SVOPL, DSG1, CALU, SEC16A, GNAI1, PSMB5, TUBA1B, MYO1C, TUBA1A,
PTPN11, GRB2, THBS1, SERPINH1, ASPH, PPP3R1, RET, CEP290, SRC, SH3BGRL2, MAG, PSMB7, PSMA6, DNAJA1, ATP1A1, UBE2V1, ZDHHC17, DENND5B, NEFM, RCN2, MYH9, PSMA3, ERC2, PDGFRB, ATP6V1G2,
RRBP1, BOLA2, INSR, PFDN2, SQOR, PSMA1, DOK1, SGPL1, ANKAR, EIF5A, FYCO1, HADHB, MSR1, RAB35, FLNA, DDAH1, IQGAP3, ITGA11, UCHL1, DPYSL2, CKB, TUBA4A, TUBB2A, GPC4, IRS1,
HNRNPF, CDIPT, GIGYF1, NRAS, CALM1, TUBB3, BPNT1, RAB1A, EMD, DCD, DYNLL1, ELAVL1, IQCB1, MRPL16, PCP4L1, PSMA7, TUBA4B, ACTB, ANXA2, IGF1R, SHC1, FSCN1, PEBP1, HADHA, TRIM21,
BCR, MEGF10, DNM1, VAMP2, TUBB6, FH, LPCAT2, SPATA24, ALDOA, EXOC4, GIGYF2, PSMA5, SLC5A3, EPHB1, MAP2K1, LDHAL6A, CNOT9, TPI1, ECH1, KIT, HECW2, GHR, LOX, RAB3C, ABI1,
TUBB8, RAF1, SMN2, PIK3R1, PGK1, PGAM1, NAP1L1, EEF1A1, HSPA8, CKM, HNRNPA2B1, GEMIN2, PRDX1, GSTM1, LTN1, PSMB1, EXOC1, CAB39, FYN, PSMB2, KDR, CPLX1, MAPK1, ALB, SYN2,
HBA2, ABL1, HSPB1, INS, QDPR, CALCOCO2, DTD1, FBXO2, PGD, TUBB, PCP4, TWF2, ATP5F1A, IGHG1, IRS2, OXCT1, HSP90AA1, PSMA2, DSP, RNH1, PSMB3, CALB1, MDH1, NUDT3, HIRIP3,
TUBA1C, RAB14, AKT1, MAP3K14, PAFAH1B1, GEMIN4, CRISPLD2, FAR1, UBE2K, GUK1, CAV1, GDI2, CKMT1A, STXBP1, PEA15, ANGPT2, NEDD4, EGFR, CNTNAP2, PSMB6, SKP1, FLNC, MAP1B, ENO3, MAPRE1,
NOA1, TUBB4B, MTOR, GAPDH, DRC4, SLC25A3, GDI1
